ureter development
Canis lupus familiaris, Gene Ontology annotations

The process whose specific outcome is the progression of the ureter over time, from its formation to the mature structure. The ureter is a muscular tube that transports urine from the kidney to the urinary bladder or from the Malpighian tubule to the hindgut.

Identifier: GO:0072189
Parent terms: is a tube development; is a animal organ development; part of renal system development
Child terms with annotated genes: ureter urothelium development (1); ureter morphogenesis (1)
Aspect: biological process
Evidence codes: IEA electronic annotation

Genes annotated directly (3):
- NPHP3 (nephrocystin 3): involved in, IEA
- FOXF1 (forkhead box F1): involved in, IEA
- SOX17 (SRY-box transcription factor 17): involved in, IEA

Further genes annotated to more specific terms (2):
BMP4, OSR1
